# glycosylated region protein binding

Organism: Drosophila melanogaster
Source: Gene Ontology annotations
Aspect: molecular function
Evidence codes: IDA direct assay

Binding to a glycosylated region of a protein.

Genes annotated directly (1):
- lectin-24Db (lectin-24Db): enables, IDA PMID:11960993

Identifier: GO:0140081
Parent terms: is a protein binding; is a carbohydrate derivative binding
